Organism: Bos taurus
Source: Gene Ontology annotations
Aspect: molecular function
Evidence codes: IBA biological aspect of ancestor; IEA electronic annotation

Genes annotated directly (2):
- DNAJC14 (DnaJ heat shock protein family (Hsp40) member C14): enables, IBA
- NHERF1 (NHERF family PDZ scaffold protein 1): enables, IEA

Further genes annotated to more specific terms (8):
ARRB2, CAV2, GNA12, GNA13, GNAI1, PALM, PTGER1, VPS35

GO term: dopamine receptor binding
Binding to a dopamine receptor.
Identifier: GO:0050780
Parent terms: is a G protein-coupled receptor binding
Child terms with annotated genes: D1 dopamine receptor binding (4); D2 dopamine receptor binding (1); D3 dopamine receptor binding (1); D5 dopamine receptor binding (2)
